microRNA set: wound healing, spreading of cells (GO:0044319)
Species: Mus musculus
Database: miEAA, GO Annotations indirect mature

microRNAs (19):
mmu-miR-199b-3p, mmu-miR-124-3p, mmu-miR-134-5p, mmu-miR-340-5p, mmu-miR-466k, mmu-miR-466l-5p, mmu-miR-706, mmu-miR-199a-3p, mmu-miR-9-5p, mmu-miR-466d-5p, mmu-miR-21a-5p, mmu-let-7b-5p, mmu-miR-374b-5p, mmu-miR-1a-3p, mmu-miR-466i-5p, mmu-miR-15a-5p, mmu-miR-24-3p, mmu-miR-206-3p, mmu-miR-539-5p
